Sweat Gland Neoplasms
Homo sapiens, Rat Genome Database disease ontology annotations

New abnormal growth of tissue in the SWEAT GLANDS.

Identifier: DOID:9007274
Synonyms: neoplasm of sweat gland; sweat gland neoplasms; sweat gland tumor; tumor of the sweat gland
Parent terms: is a sweat gland disease; is a Skin Neoplasms
Child terms with annotated genes: sweat gland cancer (2); sweat gland benign neoplasm (84)
Evidence codes: EXP inferred from experiment

Genes annotated directly (1):
- TP63 (tumor protein p63): EXP from CTD PMID:20740144

Further genes annotated to more specific terms (84):
- AMPD3 (adenosine monophosphate deaminase 3)
- ARHGEF2 (Rho/Rac guanine nucleotide exchange factor 2)
- ARHGEF40 (Rho guanine nucleotide exchange factor 40)
- ARIH2 (ariadne RBR E3 ubiquitin protein ligase 2)
- ASMTL (acetylserotonin O-methyltransferase like)
- CCDC28A (coiled-coil domain containing 28A)
- CDCA2 (cell division cycle associated 2)
- CDCP1 (CUB domain containing protein 1)
- CLIC6 (CLIC family member 6)
- CLSPN (claspin)
- CNOT12 (CCR4-NOT transcription complex subunit 12)
- COL4A2 (collagen type IV alpha 2 chain)
- CORO2A (coronin 2A)
- DAPK1 (death associated protein kinase 1)
- DCHS1 (dachsous cadherin-related 1)
- DYRK1B (dual specificity tyrosine phosphorylation regulated kinase 1B)
- EHBP1 (EH domain binding protein 1)
- ELOVL5 (ELOVL fatty acid elongase 5)
- EPHB6 (EPH receptor B6)
- EPPK1 (epiplakin 1)
- FAM168B (family with sequence similarity 168 member B)
- FRAS1 (Fraser extracellular matrix complex subunit 1)
- GABRB3 (gamma-aminobutyric acid type A receptor subunit beta3)
- GRIN3A (glutamate ionotropic receptor NMDA type subunit 3A)
- HAS1 (hyaluronan synthase 1)
- HIVEP1 (HIVEP zinc finger 1)
- HRH2 (histamine receptor H2)
- IGF2R (insulin like growth factor 2 receptor)
- IGSF3 (immunoglobulin superfamily member 3)
- INTS3 (integrator complex subunit 3)
- ITGAL (integrin subunit alpha L)
- KCNJ10 (potassium inwardly rectifying channel subfamily J member 10)
- LARP4B (La ribonucleoprotein 4B)
- LATS1 (large tumor suppressor kinase 1)
- LENG9 (leukocyte receptor cluster member 9)
- LINGO3 (leucine rich repeat and Ig domain containing 3)
- LRP10 (LDL receptor related protein 10)
- LRRFIP1 (LRR binding FLII interacting protein 1)
- MAN2B1 (mannosidase alpha class 2B member 1)
- MFHAS1 (multifunctional ROCO family signaling regulator 1)
- MLXIPL (MLX interacting protein like)
- MMP26 (matrix metallopeptidase 26)
- MRE11 (MRE11 double strand break repair nuclease)
- MRRF (mitochondrial ribosome recycling factor)
- NAPSA (napsin A aspartic peptidase)
- NR3C2 (nuclear receptor subfamily 3 group C member 2)
- NUMA1 (nuclear mitotic apparatus protein 1)
- OXA1L (OXA1L mitochondrial inner membrane insertase)
- PACSIN2 (protein kinase C and casein kinase substrate in neurons 2)
- PARS2 (prolyl-tRNA synthetase 2, mitochondrial)
- PLAGL1 (PLAG1 like zinc finger 1)
- POLE (DNA polymerase epsilon, catalytic subunit)
- PTGFR (prostaglandin F receptor)
- PTPN21 (protein tyrosine phosphatase non-receptor type 21)
- QTMAN (queuosine-tRNA mannosyltransferase)
- RABEP2 (rabaptin, RAB GTPase binding effector protein 2)
- RBM12B (RNA binding motif protein 12B)
- RECQL5 (RecQ like helicase 5)
- RPL36 (ribosomal protein L36)
- SACS (sacsin molecular chaperone)
- SCNN1G (sodium channel epithelial 1 subunit gamma)
- SLC27A5 (solute carrier family 27 member 5)
- SLC7A2 (solute carrier family 7 member 2)
- SMC1B (structural maintenance of chromosomes 1B)
- SPECC1 (sperm antigen with calponin homology and coiled-coil domains 1)
- SPEN (spen family transcriptional repressor)
- STIL (STIL centriolar assembly protein)
- SYT7 (synaptotagmin 7)
- TANGO6 (transport and golgi organization 6 homolog)
- TBX3 (T-box transcription factor 3)
- TDP1 (tyrosyl-DNA phosphodiesterase 1)
- TENM3 (teneurin transmembrane protein 3)
- TEX15 (testis expressed 15, meiosis and synapsis associated)
- TGFBR1 (transforming growth factor beta receptor 1)
- TLN2 (talin 2)
- TMCC3 (transmembrane and coiled-coil domain family 3)
- TMEM121 (transmembrane protein 121)
- TRPM4 (transient receptor potential cation channel subfamily M member 4)
- TRPV4 (transient receptor potential cation channel subfamily V member 4)
- TSKS (testis specific serine kinase substrate)
- VAC14 (VAC14 component of PIKFYVE complex)
- VIPR2 (vasoactive intestinal peptide receptor 2)
- YLPM1 (YLP motif containing 1)
- ZNF668 (zinc finger protein 668)
